Organism: Mus musculus
Source: miEAA, GO Annotations indirect mature

microRNAs (1):
mmu-miR-122-5p

microRNA set: positive regulation of complement activation (GO:0045917)
